Organism: Mus musculus
Source: Mouse Genome Informatics, Mammalian Phenotype annotations of single-gene genotypes

Genes whose perturbation gives this phenotype (31):
- Nlrp3 (NLR family, pyrin domain containing 3): Nlrp3<tm1Bhk>/Nlrp3<tm1Bhk> PMID:28939830
- Otp (orthopedia homeobox): Otp<M1H>/Otp<+> PMID:29107289; Otp<tm1Asim>/Otp<+> PMID:29107289
- Pnliprp1 (pancreatic lipase related protein 1): Pnliprp1<tm1Smoc>/Pnliprp1<tm1Smoc> PMID:21115337
- Tmem18 (transmembrane protein 18): Tmem18<tm1a(EUCOMM)Wtsi>/Tmem18<tm1a(EUCOMM)Wtsi> PMID:28811369
- Trappc9 (trafficking protein particle complex 9): Trappc9<tm1a(EUCOMM)Wtsi>/Trappc9<tm1a(EUCOMM)Wtsi> PMID:32877400
- Mtmr14 (myotubularin related protein 14): Mtmr14<tm1Ckq>/Mtmr14<tm1Ckq> PMID:30412589
- Plac8 (placenta-specific 8): Plac8<tm1Bhk>/Plac8<tm1Bhk> PMID:21982742; Plac8<tm1Bhk>/Plac8<+> PMID:21982742
- Pgap4 (post-GPI attachment to proteins GalNAc transferase 4): Pgap4<em1Osbir>/Pgap4<em1Osbir> PMID:35151686
- Bbs9 (Bardet-Biedl syndrome 9): Bbs9<m1Btlr>/Bbs9<m1Btlr>
- Gpr101 (G protein-coupled receptor 101): Gpr101<em7036Tac>/Y
- C1ql4 (complement component 1, q subcomponent-like 4): C1ql4<tm1Lex>/C1ql4<tm1Lex> PMID:35579659
- Calm1 (calmodulin 1): Calm1<em1Gkim>/Calm1<em1Gkim> PMID:30322141
- Ces2a (carboxylesterase 2A): Ces2a<tm1(KOMP)Vlcg>/Ces2a<tm1(KOMP)Vlcg> PMID:37059417
- Prdx3 (peroxiredoxin 3): Prdx3<tm1Hjha>/Prdx3<tm1Hjha> PMID:21902452
- Epm2a (epilepsy, progressive myoclonic epilepsy, type 2 gene alpha): Epm2a<tm1Kzy>/Epm2a<tm1Kzy> PMID:21493628
- Prkag2 (protein kinase, AMP-activated, gamma 2 non-catalytic subunit): Prkag2<tm1.1Geno>/Prkag2<tm1.1Geno> PMID:27133129
- Pomc (pro-opiomelanocortin-alpha): Pomc<tm1.1Kgm>/Pomc<tm1.1Kgm> PMID:29226825
- Enho (energy homeostasis associated): Enho<tm1.1Butl>/Enho<tm1.1Butl> PMID:22318315
- Trp53inp1 (transformation related protein 53 inducible nuclear protein 1): Trp53inp1<tm1Acar>/Trp53inp1<tm1Acar> PMID:25828351
- Itih5 (inter-alpha-trypsin inhibitor, heavy chain 5): Itih5<tm1Jmba>/Itih5<tm1Jmba> PMID:39198923
- Letmd1 (LETM1 domain containing 1): Letmd1<em1Mbp>/Letmd1<em1Mbp> PMID:34910916
- Hmgcs2 (3-hydroxy-3-methylglutaryl-Coenzyme A synthase 2): Hmgcs2<em1(IMPC)Tcp>/Hmgcs2<em1(IMPC)Tcp> PMID:35421611
- Alkbh7 (alkB homolog 7): Alkbh7<tm1.1Klng>/Alkbh7<tm1.1Klng> PMID:23572141
- Hsd17b3 (hydroxysteroid (17-beta) dehydrogenase 3): Hsd17b3<tm1.2Mpo>/Hsd17b3<tm1.2Mpo> PMID:32190925
- Cldn12 (claudin 12): Cldn12<tm1.1(KOMP)Vlcg>/Cldn12<tm1.1(KOMP)Vlcg> PMID:31511021
- Lepr (leptin receptor): Lepr<m8Btlr>/Lepr<m8Btlr>; Lepr<db-Nokl>/Lepr<db-Nokl> PMID:34390703; Lepr<db>/Lepr<db> PMID:34390703; 1 more
- Magel2 (MAGE family member L2): Magel2<tm1Stw>/Magel2<tm1Stw> PMID:27436578
- Lep (leptin): Lep<m1Btlr>/Lep<m1Btlr>
- Dgki (diacylglycerol kinase, iota): Dgki<em1(IMPC)Wtsi>/Dgki<em1(IMPC)Wtsi> PMID:32492392
- Sln (sarcolipin): Sln<tm1Peri>/Sln<tm1Peri> PMID:22961106
- Gpr61 (G protein-coupled receptor 61): Gpr61<tm1Dgen>/Gpr61<tm1Dgen> PMID:21971119

Phenotype: increased body fat mass
increased physical bulk or volume of fat in the whole body
Identifier: MP:0014142
Parent terms: is a abnormal body fat mass
